Organism: Mus musculus (genes given as human orthologs)
Source: Harmonizome dataset MPO Gene-Phenotype Associations
Set type: phenotype
Association: gene-phenotype associations from phenotyping studies of knockout mice
Measurement: association by various assays depending on phenotype

Genes (21):
- ASIP (agouti signaling protein)
- ATP7A (ATPase copper transporting alpha)
- BCL2 (BCL2 apoptosis regulator)
- EDA (ectodysplasin A)
- FREM2 (FRAS1 related extracellular matrix 2)
- HTR2C (5-hydroxytryptamine receptor 2C)
- KIT (KIT proto-oncogene, receptor tyrosine kinase)
- KITLG (KIT ligand)
- MCOLN3 (mucolipin TRP cation channel 3)
- MITF (melanocyte inducing transcription factor)
- MYSM1 (Myb like, SWIRM and MPN domains 1)
- NSDHL (NAD(P) dependent 3-beta-hydroxysteroid dehydrogenase NSDHL)
- NTRK1 (neurotrophic receptor tyrosine kinase 1)
- OCA2 (OCA2 melanosomal transmembrane protein)
- PEPD (peptidase D)
- PMEL (premelanosome protein)
- RPL38 (ribosomal protein L38)
- SLC45A2 (solute carrier family 45 member 2)
- TBX15 (T-box transcription factor 15)
- TRAPPC6A (trafficking protein particle complex subunit 6A)
- TYR (tyrosinase)

Gene set: irregular coat pigmentation
uneven coloration of the hair (Mammalian Phenotype Ontology, MP_0000372)
Link: http://www.informatics.jax.org/searches/Phat.cgi?id=MP:0000372
